Organism: Homo sapiens
Source: Harmonizome dataset HMDB Metabolites of Enzymes
Set type: metabolite
Association: protein-metabolite associations by manual literature curation
Measurement: association by literature curation

Genes (108):
- VAV2 (vav guanine nucleotide exchange factor 2)
- PLPP2 (phospholipid phosphatase 2)
- PLCD3 (phospholipase C delta 3)
- DAGLB (diacylglycerol lipase beta)
- DGKD (diacylglycerol kinase delta)
- CDC42BPB (CDC42 binding protein kinase beta)
- ARAF (A-Raf proto-oncogene, serine/threonine kinase)
- PRKCA (protein kinase C alpha)
- CDC42BPG (CDC42 binding protein kinase gamma)
- PRKCB (protein kinase C beta)
- PRKD2 (protein kinase D2)
- PNPLA3 (patatin like domain 3, 1-acylglycerol-3-phosphate O-acyltransferase)
- RASGRP1 (RAS guanyl releasing protein 1)
- AWAT1 (acyl-CoA wax alcohol acyltransferase 1)
- PLCZ1 (phospholipase C zeta 1)
- PRKD1 (protein kinase D1)
- PRKCD (protein kinase C delta)
- PITPNM1 (phosphatidylinositol transfer protein membrane associated 1)
- KSR2 (kinase suppressor of ras 2)
- STAC3 (SH3 and cysteine rich domain 3)
- CDC42BPA (CDC42 binding protein kinase alpha)
- CDIPT (CDP-diacylglycerol--inositol 3-phosphatidyltransferase)
- PCYT1A (phosphate cytidylyltransferase 1A, choline)
- TRPC7 (transient receptor potential cation channel subfamily C member 7)
- ROCK2 (Rho associated coiled-coil containing protein kinase 2)
- DGKG (diacylglycerol kinase gamma)
- PLCH2 (phospholipase C eta 2)
- PLCH1 (phospholipase C eta 1)
- PNLIPRP2 (pancreatic lipase related protein 2 (gene/pseudogene))
- PLPP3 (phospholipid phosphatase 3)
- DGKA (diacylglycerol kinase alpha)
- PNLIP (pancreatic lipase)
- PLCD4 (phospholipase C delta 4)
- DGKH (diacylglycerol kinase eta)
- LPL (lipoprotein lipase)
- SLC27A1 (solute carrier family 27 member 1)
- PLEKHM1 (pleckstrin homology and RUN domain containing M1)
- GMIP (GEM interacting protein)
- LIPE (lipase E, hormone sensitive type)
- AWAT2 (acyl-CoA wax alcohol acyltransferase 2)
- RASGRP2 (RAS guanyl releasing protein 2)
- LIPG (lipase G, endothelial type)
- AGK (acylglycerol kinase)
- PRKCZ (protein kinase C zeta)
- PLCG1 (phospholipase C gamma 1)
- PLCG2 (phospholipase C gamma 2)
- LIPF (lipase F, gastric type)
- VAV3 (vav guanine nucleotide exchange factor 3)
- PRKCQ (protein kinase C theta)
- PLCB1 (phospholipase C beta 1)
- UNC13B (unc-13 homolog B)
- PNLIPRP1 (pancreatic lipase related protein 1)
- PRKD3 (protein kinase D3)
- PLEKHM3 (pleckstrin homology domain containing M3)
- DGKI (diacylglycerol kinase iota)
- RASGRP4 (RAS guanyl releasing protein 4)
- MOGAT1 (monoacylglycerol O-acyltransferase 1)
- DEF8 (differentially expressed in FDCP 8 homolog)
- PRKCG (protein kinase C gamma)
- LIPC (lipase C, hepatic type)
- BRAF (B-Raf proto-oncogene, serine/threonine kinase)
- CDS2 (CDP-diacylglycerol synthase 2)
- TRPC6 (transient receptor potential cation channel subfamily C member 6)
- PLCB4 (phospholipase C beta 4)
- RAF1 (Raf-1 proto-oncogene, serine/threonine kinase)
- DAGLA (diacylglycerol lipase alpha)
- DGKB (diacylglycerol kinase beta)
- PLCB3 (phospholipase C beta 3)
- GAL3ST1 (galactose-3-O-sulfotransferase 1)
- DGAT1 (diacylglycerol O-acyltransferase 1)
- RAPGEF2 (Rap guanine nucleotide exchange factor 2)
- UNC13C (unc-13 homolog C)
- DGAT2L6 (diacylglycerol O-acyltransferase 2 like 6)
- PRKCH (protein kinase C eta)
- CDS1 (CDP-diacylglycerol synthase 1)
- MYO9B (myosin IXB)
- PRKCI (protein kinase C iota)
- RASSF1 (Ras association domain family member 1)
- PLCD1 (phospholipase C delta 1)
- KSR1 (kinase suppressor of ras 1)
- DGKE (diacylglycerol kinase epsilon)
- CIT (citron rho-interacting serine/threonine kinase)
- DGKK (diacylglycerol kinase kappa)
- MOGAT2 (monoacylglycerol O-acyltransferase 2)
- PLCB2 (phospholipase C beta 2)
- DGKQ (diacylglycerol kinase theta)
- CEL (carboxyl ester lipase)
- UNC13A (unc-13 homolog A)
- TRPC3 (transient receptor potential cation channel subfamily C member 3)
- SGMS2 (sphingomyelin synthase 2)
- PNLIPRP3 (pancreatic lipase related protein 3)
- ARHGAP29 (Rho GTPase activating protein 29)
- CHPT1 (choline phosphotransferase 1)
- PGS1 (phosphatidylglycerophosphate synthase 1)
- AKAP13 (A-kinase anchoring protein 13)
- PLCE1 (phospholipase C epsilon 1)
- PRKCE (protein kinase C epsilon)
- ARHGEF2 (Rho/Rac guanine nucleotide exchange factor 2)
- ROCK1 (Rho associated coiled-coil containing protein kinase 1)
- PNPLA4 (patatin like domain 4, phospholipase and triacylglycerol lipase)
- PNPLA2 (patatin like domain 2, triacylglycerol lipase)
- ARHGEF28 (Rho guanine nucleotide exchange factor 28)
- SGMS1 (sphingomyelin synthase 1)
- TNS2 (tensin 2)
- DGAT2 (diacylglycerol O-acyltransferase 2)
- PLPP1 (phospholipid phosphatase 1)
- ARHGAP45 (Rho GTPase activating protein 45)
- MOGAT3 (monoacylglycerol O-acyltransferase 3)

Gene set: DG(20:0/0:0/20:4n3)
Link: http://www.hmdb.ca/metabolites/HMDB56083
